glial cell development
Homo sapiens, Harmonizome dataset GO Biological Process Annotations 2023

The process aimed at the progression of a glial cell over time, from initial commitment of the cell to a specific fate, to the fully functional differentiated cell. (Gene Ontology, GO_0021782)

Link: http://amigo.geneontology.org/amigo/term/GO_0021782
Set type: biological process
Association: gene-biological process associations from curated gene annotations
Measurement: association by literature curation

Genes (24):
ANO1 APP CDK6 CSPG5 DLL1 EIF2B1 EIF2B2 EIF2B3 EIF2B4 EIF2B5 HES5 MDK MXRA8 MYRF NF1 NRROS NSUN5 PICK1 PRDM8 S100A9 SOX10 TLR2 TPPP ZNF488
